Organism: Homo sapiens
Source: DSigDB
Evidence: PubChem bioassay activity

Targets (1):
- S100A4 (S100 calcium binding protein A4)

Compound: ACETIC ANHYDRIDE
